InterPro Predicted Protein Domain Annotations
Organism: Homo sapiens
Source: Harmonizome
Protein domains predicted for gene products based on sequence similarity to known domain signatures

IL7, IL9 (Interleukin-7/interleukin-9 family)
KCNJ1 (Potassium channel, inwardly rectifying, Kir1.1)
AXIN1, AXIN2, DIXDC1, DVL1, DVL2, DVL3 (DIX domain)
TNP1 (Nuclear transition protein 1, conserved site)
SHC1, SHC2, SHC3, SHC4 (Phosphotyrosine interaction domain, Shc-like)
C22orf23 (Uncharacterised protein family UPF0193)
FBXO21, POLDIP2 (Hemimethylated DNA-binding domain)
GABRA5 (Gamma-aminobutyric-acid A receptor, alpha 5 subunit)
RAB18, REM2 (Sigma-54 interaction domain, ATP-binding site 1)
ABCC5 (Multidrug resistance-associated protein 5)
GORAB (Transcriptional activator, plants)
ATP6V1D (ATPase, V1 complex, subunit D)
IGBP1 (TAP42-like protein)
CLIC4 (Chloride intracellular channel protein 4)
GTF2E1 (Transcription factor TFIIE, alpha subunit)
OPLAH (Hydantoinaseoxoprolinase, N-terminal)
TEP1 (Domain of unknown function DUF4062)
MSRB1, MSRB2, MSRB3 (Peptide methionine sulphoxide reductase MrsB)
GGA3 (ADP-ribosylation factor-binding protein GGA3)
TRMT6 (tRNA (adenine(58)-N(1))-methyltransferase non-catalytic subunit TRM6)
DMTF1, EP400, GON4L, MYPOP, SNAPC4, TTF1 (Myb-like domain)
PDAP1 (Casein kinase substrate, phosphoprotein PP28)
SNRPE (Small nuclear ribonucleoprotein E)
OXA1L (Membrane insertase YidC/Oxa1, C-terminal)
METTL24 (Methyltransferase-like protein 24)
CNTF (Ciliary neurotrophic factor, CNTF)
POLR2I, POLR3K, POLR1H (DNA-directed RNA polymerase, subunit C11/M/9)
EDN1, EDN2, EDN3 (Endothelin-like toxin, conserved site)
TMEM64 (Transmembrane protein Tvp38/TMEM64-like)
EIF3G (Eukaryotic translation initiation factor 3 subunit G)
